Organism: Nakaseomyces glabratus CBS 138
Source: Gene Ontology annotations
Aspect: biological process
Evidence codes: IEA electronic annotation

Genes annotated directly (1):
- CAGL0M04565g: acts upstream of or within, IEA

GO term: bipolar cell growth
The process in which a cell irreversibly increases in size along one axis through simultaneous polarized growth from opposite ends of a cell, resulting in morphogenesis of the cell.
Identifier: GO:0042815
Parent terms: is a unidimensional cell growth
